DisGeNET Gene-Disease Associations
Organism: Homo sapiens
Source: Harmonizome
Gene-disease associations sourced from curated repositories, GWAS catalogues, animal models and the scientific literature

CCND1, EDNRB, HIF1A, KIT, LGALS3, SLC2A1 (Chromophobe Carcinoma)
CLCN7 (Abnormality Of The Vertebral Endplates; Any abnormality of the vertebral end plates, which are the top and bottom portions of the vertebral bodies that interface with the vertebral discs. (Human Phenotype Ontology, HP_0005106))
PTH (Ectopic Parathyroid Adenoma)
CEACAM5, IVL (Eccrine Mixed Tumor Of Skin)
CD44 (Dermoids Of Cornea)
RBP4 (Acquired Fanconi Syndrome)
OPA1 (Inherited Optic Neuropathy)
PDCD1 (Metastatic Gastroesophageal Adenocarcinoma)
IL5, TNFRSF9 (Idiopathic Eosinophilia)
DCX, DEPDC5, EML1, PAFAH1B1, PIK3R2 (Band Heterotopia)
FGF23, GALNT3 (Hyperostosis-Hyperphosphatemia Syndrome)
SEC61G (Childhood Infratentorial Ependymoma)
CSF2, LAMC2 (Intracranial Hypotension, Secondary)
PCNA (Renal Pelvis Adenocarcinoma; A renal pelvis carcinoma that derives_from epithelial cells of glandular origin. (Human Disease Ontology, DOID_4918))
SMARCB1 (Pleural Synovial Sarcoma)
HNF1B, KCNC4, KCNJ10, KCNJ16, PI4KB, SLC12A3 (Sesame Syndrome)
CRP, MTA2, OGG1, PNOC, TNF, TTR (Sexual Violence)
SELENOI, TUBB4A (Tetraplegia/Tetraparesis; Loss of strength in all four limbs. Tetraplegia refers to a complete loss of strength, whereas Tetraparesis refers to an incomplete loss of strength. (Human Phenotype Ontology, HP_0030182))
CALB2, GLI1, TP53 (Malignant Ameloblastoma)
PAX8 (Nephrogenic Metaplasia)
SOX9 (Diffuse Neurofibroma)
KIT (Piebaldism, Progressive)
ACTB, CYP19A1, DRD2, LEPR, NPY2R, OPRM1 (Neonatal Opiate Withdrawal Syndrome)
DICER1, EZH2, KMT2B, KMT2D (Intraocular Medulloepithelioma)
BRAF, CCND1, MC1R, MTAP, NRAS, TP53 (Lentigo Maligna Melanoma)
CYP27B1, IL1A, IL1B, IL6, TNF (Polymyositis, Idiopathic)
NLRP3 (Keratitis Fugax Hereditaria)
IL17A, IL6, NGF, TNF (Discogenic Pain)
KRT14, PITX2 (Abnormal Conjunctiva Morphology; any structural anomaly of the mucous membrane that lines the inner surface of the eyelids and the front of the eyeball (Mammalian Phenotype Ontology, MP_0001310))
BHLHA15, HTN3, MSANTD3, NR4A3 (Acinic Cell Carcinoma Of Salivary Gland)
